Transcription factor: ZNF783 (zinc finger protein 783)
Species: Homo sapiens
Database: ChEA3 tissue library, ovary
Content: genes co-expressed with the factor in samples of this tissue

Co-expressed genes (300):
KRABD3 PPY2P ZBTB12 TGFB3 CASKIN1 PCDH8 MAG MXRA5Y SLC7A8 LRRC4B ARX FOXP4 ZNF746 CD248 ARMC5 ZNF282 C1QL4 FOXD4 TUBB8P9 KCNC1 KLF14 TRO RP11-424C20.2 ALX4 NRXN2
TMEM132E RP4-800G7.2 MAGEL2 ESPNL CCDC78 ADAMTS10 ROR2 SSPOP HNRNPA1L2 KCP SALL2 LILRA1 ZNF786 NEFH PLAC9 HSPA12B ZNF212 TELO2 SEMA3G CRHR2 EHMT1 PDIA4 SCN5A USH1G ZNF618
SLIT1 SEPTIN5 VASN FLRT1 GPRC5B CMTM5 NOL4L WDR6 OR2A1 GPR45 PTPRS MAFIP NOTCH3 DNAAF5 RP13-395E19.2 GRIK4 CPXM1 TCF7L1 CSH2 TNRC18 IFT140 PCDHA1 PNMA3 GRK1 GPR20
PAX2 LRRTM1 GLIS2 ST8SIA2 TREX2 KATNB1 VWFP1 FGFR1 FOXD4L1 ZNF589 PHACTR1 MAPK8IP3 PDE6B VWF FAHD2CP VSIG2 SPSB3 SLC13A4 RNF26 PDK2 USP11 XAB2 RHBDL1 NRSN2 RP11-335E8.1
MRGPRF CADM1 TRIL LHX3 AL034550.1 AC009517.2 HS6ST1P1 IP6K2 RP11-697E2.12 HSFY2 DTX1 PNPLA7 CHTF18 INSL6 RP11-1212A22.1 TBC1D24 BTN2A3P DPYSL4 UNKL TPBGL PRRT4 SLC60A1 AC145212.2 RBMXL3 ADGRB1
TRAPPC5 PTPN23 NMRAL1 TSC2 RP11-496I2.7 SEPHS1P4 SLC32A1 CENPVL3 TMEM39B UCP2 STOML1 CYP26B1 ZNF703 TMEM121B AGGF1P8 EFNB1 PCDHA2 THOC6 TBKBP1 VDAC1P8 MPPE1P1 ZNF215 DVL3 GDF5 RXRG
RP11-49P4.7 ZNF536 CDRT15P14 RP13-88F20.1 BRAT1 RAX2 GRM4 FBN3 FXYD6 RP11-291O7.1 APC2 NR5A1 IBA57 FUS SNRNP200 YJEFN3 PDGFRB FOXO3B ZNF648 CPNE1 CPSF1P1 PDZD4 GPR148 EFR3B FAM43B
POLR2A ZNF425 DUXAP6 ENKUR CILP2 FAM91A3P INTS1 ZBTB45P1 KCNH2 ARHGEF19 SV2B IGLL1 RBMS2P1 IL27 AICDA VASH1 ST3GAL2 CTD-2318O12.1 FAM90A1 IRF2BPL EFTUD2 SGSH MAGED4 RP11-34P13.16 NPHS1
WDR24 PCDHA7 RP11-819M15.1 SH3RF3 RP11-164H5.1 GOLGA2P7 SCARF2 KCNG3 PTRH1 KCND3 GLI2 CTNNA2 RPL5P7 ISYNA1 KCNF1 SMARCE1P3 TSPAN9 C3orf18 TFAP4 RP11-1100L3.4 KCNK12 DNASE1L2 PTMS SNHG33 RTN4R
RCOR2 GPSM1 AC005336.5 CHAD WNT4 AP1G2 CICP7 RP11-795J1.2 LRRC61 FZD2 WDR86 CREBBP CNNM4 GMFG RP11-343C2.9 FUT1 MSC WDR13 DGLUCY EHMT2 RBM22P6 GS1-111G14.1 RADIL OSBPL9P4 IGHVII-53-1
RP11-362F19.2 RP11-22C8.1 ZNF862 NAA60 SLC2A7 C1orf35 ARHGEF17 CSAD CEP164 MORC2 GHC-1077H7.2 CRYBA4 ATP5MGP2 TSSK2 LINC02898 CTD-2054N24.1 MTND1P3 CTD-2290C23.1 RAB11B RP11-747H12.3 RP11-85L21.5 PLA2G12AP2 OR2S2 OR2AG2 RBM22P7
PCIF1 CCT7P1 AC079112.1 RP11-97F8.1 AC007279.2 RP11-266I3.8 CTD-2501B8.5 ELOCP3 ZNF517 RPL34P27 AC024082.3 SIRAL2 EMILIN3 RPL19P1 CES3 CLEC1A UHRF1 SLN CSPG4P11 MTATP6P17 USP12PY C1QTNF4 SRSF10P1 MTCYBP24 IKBKE
